Gene group: Glycine cleavage complex (GCC)
Species: Drosophila melanogaster
Database: FlyBase gene groups
Identifier: FBgg0002001

Members (4):
ppl CG3999 Dld CG6415
